Organism: Rattus norvegicus
Source: Rat Genome Database disease ontology annotations
Evidence codes: IEP expression pattern; IMP mutant phenotype; ISO sequence orthology; ISS sequence or structural similarity

Genes annotated directly (16):
- Brinp3 (BMP/retinoic acid inducible neural specific 3): ISO PMID:25887438
- Cd1d1 (CD1d1 molecule): ameliorates, ISO PMID:23586756
- Cd40lg (CD40 ligand): IEP PMID:20618701
- Cd80 (Cd80 molecule): IMP PMID:10657664
- Ctsc (cathepsin C): ISO from CTD PMID:10662807
- Dspp (dentin sialophosphoprotein): ISS from MouseDO
- Il15 (interleukin 15): IEP PMID:20618701
- Il16 (interleukin 16): IEP PMID:20618701
- Il17a (interleukin 17A): IEP PMID:21826658
- Il19 (interleukin 19): IEP PMID:20618701
- Il21 (interleukin 21): IEP PMID:20618701
- Il24 (interleukin 24): IEP PMID:20618701
- Il6 (interleukin 6): ISO PMID:19017034 | severity, ISO PMID:17286759
- Il7 (interleukin 7): IEP PMID:20618701
- Pon1 (paraoxonase 1): ISO from CTD PMID:19003935
- Ren (renin): treatment, ISO PMID:31333451

Further genes annotated to more specific terms (197):
Abca5, Abcc9, Ace2, Acp5, Adnp, Adrb1, Ager, Agtr1a, Agtr2, Alpl, Antxr2, Apc, App, Arsl, Ash1l, Atm, Atp13a2, Atp6v1b2, Auts2, Brca2, C1r, C1s, Cbl, Ccl2, Ccl7,
Ccr1, Ccr2, Ccr3, Cd14, Cd274, Cdh1, Cdkn2a, Chek2, Chmp2b, Ciita, Cldn1, Cnot1, Coasy, Col11a1, Col1a1, Col2a1, Col5a1, Col9a1, Col9a3, Crp, Ctsk, Cx3cl1, Cxcl12, Cxcl2, Cxcl3,
Cxcr2, Cxcr4, Cyp1a1, Dab2ip, Deaf1, Des, Dmd, Dok7, Dsc1, Dsg1, Dync2i1, Eef2, Elane, Erf, Esr1, Etfdh, Ext2, Fbn1, Fermt1, Fgf2, Fgf7, Flna, Fmod, Fpr1, Galnt13,
Gc, Gfap, Ggt1, Gli3, Gnrh1, Gstm1, Gstt1, Hmgb1, Ifngr1, Il10, Il1a, Il1b, Il1r2, Il1rl1, Il1rn, Il2, Il33, Itgav, Itgb2, Jak1, Kcnh1, Kcnk1, Kcnk4, Kcnn3, Kdm5c,
Kmt2a, Lbp, Ltbp4, Ltc4s, Man1b1, Mars1, Mas1, Mc4r, Med13, Met, Mir143, Mir155, Mks1, Mmachc, Mme, Mmp1, Mmp13, Mmp2, Mmp3, Mmp9, Mpv17, Mrpl3, mt-Nd4, Myh11, Mylk,
Nadk2, Nampt, Nes, Nf1, Nono, Nsd1, Ntrk1, Oscar, Parp1, Pdcd1, Pdgfb, Pecam1, Pepd, Phex, Pigo, Plod3, Pms2, Pole, Postn, Ppara, Pparg, Ppfia3, Ppia, Ppp1cb, Prkg1,
Ptpn11, Puf60, Rac2, Rere, Rest, Rfxank, Ripk3, Ror2, Runx1, Scaf1, Scn11a, Shoc2, Siae, Slc2a10, Smad3, Sos1, Stat1, Stat3, Syn1, Tbc1d2b, Tbk1, Tbx21, Tcf4, Tgfbr2, Tinf2,
Tlr2, Tlr3, Tlr4, Tlr9, Tmem126b, Tnf, Tnfrsf11a, Tnfrsf11b, Tnfrsf8, Tnfsf11, Tp53, Trem1, Vcam1, Vdr, Vegfa, Vip, Vtn, Wac, Ywhaz, Zap70, Zfp469, Zfp862

Disease: periodontal disease
A mouth disease that is relating to or affecting the structures surrounding and supporting the teeth.
Identifier: DOID:3388
Synonyms: disease of supporting structures of teeth; parodontoses; parodontosis; periodontal diseases; periodontium disorder; pyorrhea alveolaris
Parent terms: is a mouth disease
Child terms with annotated genes: Kindler syndrome (1); peri-implant disease (3); gingival disease (88); Papillon-Lefevre disease (1); periodontitis (121); Periodontal Cyst (3); Periapical Diseases (13); Tooth Loss (1); Periodontal Atrophy (24)
